Organism: Mus musculus
Source: miEAA, KEGG mature

microRNAs (254):
mmu-let-7b-5p, mmu-let-7d-5p, mmu-miR-100-5p, mmu-miR-105, mmu-miR-10a-5p, mmu-miR-10b-5p, mmu-miR-1187, mmu-miR-1192, mmu-miR-1194, mmu-miR-1195, mmu-miR-1198-5p, mmu-miR-1199-5p, mmu-miR-122-5p, mmu-miR-124-3p, mmu-miR-1251-5p, mmu-miR-125b-2-3p, mmu-miR-125b-5p, mmu-miR-126a-5p, mmu-miR-128-3p, mmu-miR-129-1-3p, mmu-miR-129-2-3p, mmu-miR-129-5p, mmu-miR-1306-5p, mmu-miR-130a-3p, mmu-miR-130b-3p,
mmu-miR-133a-3p, mmu-miR-134-5p, mmu-miR-136-5p, mmu-miR-137-3p, mmu-miR-139-5p, mmu-miR-140-5p, mmu-miR-141-3p, mmu-miR-145a-5p, mmu-miR-148a-3p, mmu-miR-148b-3p, mmu-miR-149-5p, mmu-miR-150-5p, mmu-miR-152-3p, mmu-miR-155-5p, mmu-miR-15a-5p, mmu-miR-17-5p, mmu-miR-181a-5p, mmu-miR-182-5p, mmu-miR-184-3p, mmu-miR-1843a-5p, mmu-miR-185-5p, mmu-miR-186-5p, mmu-miR-1896, mmu-miR-1897-5p, mmu-miR-1903,
mmu-miR-190a-5p, mmu-miR-1912-3p, mmu-miR-1927, mmu-miR-1933-3p, mmu-miR-194-5p, mmu-miR-1943-5p, mmu-miR-1949, mmu-miR-1952, mmu-miR-1955-3p, mmu-miR-1958, mmu-miR-1960, mmu-miR-1964-5p, mmu-miR-1971, mmu-miR-1981-5p, mmu-miR-199a-5p, mmu-miR-19a-3p, mmu-miR-19b-3p, mmu-miR-1b-5p, mmu-miR-200a-3p, mmu-miR-203-5p, mmu-miR-204-5p, mmu-miR-205-5p, mmu-miR-207, mmu-miR-208a-5p, mmu-miR-216a-5p,
mmu-miR-216b-5p, mmu-miR-219a-5p, mmu-miR-223-3p, mmu-miR-24-3p, mmu-miR-26a-5p, mmu-miR-28a-5p, mmu-miR-28b, mmu-miR-28c, mmu-miR-290a-5p, mmu-miR-291a-3p, mmu-miR-292a-5p, mmu-miR-294-3p, mmu-miR-295-3p, mmu-miR-296-5p, mmu-miR-297a-5p, mmu-miR-297b-3p, mmu-miR-297b-5p, mmu-miR-297c-5p, mmu-miR-298-5p, mmu-miR-301a-3p, mmu-miR-301b-3p, mmu-miR-302a-3p, mmu-miR-302b-3p, mmu-miR-302d-3p, mmu-miR-3057-5p,
mmu-miR-3060-3p, mmu-miR-3062-5p, mmu-miR-3063-3p, mmu-miR-3064-5p, mmu-miR-3065-5p, mmu-miR-3067-5p, mmu-miR-3073a-3p, mmu-miR-3074-2-3p, mmu-miR-3082-3p, mmu-miR-3085-3p, mmu-miR-3086-5p, mmu-miR-3087-3p, mmu-miR-3089-5p, mmu-miR-3097-3p, mmu-miR-30a-5p, mmu-miR-30b-5p, mmu-miR-30c-5p, mmu-miR-30d-5p, mmu-miR-30e-5p, mmu-miR-3102-3p, mmu-miR-3103-3p, mmu-miR-3106-5p, mmu-miR-3110-5p, mmu-miR-320-3p, mmu-miR-324-3p,
mmu-miR-325-3p, mmu-miR-329-3p, mmu-miR-335-3p, mmu-miR-339-3p, mmu-miR-339-5p, mmu-miR-340-5p, mmu-miR-343, mmu-miR-344-3p, mmu-miR-344b-3p, mmu-miR-344c-3p, mmu-miR-3470a, mmu-miR-3470b, mmu-miR-3471, mmu-miR-3473a, mmu-miR-3473c, mmu-miR-3475-3p, mmu-miR-34b-5p, mmu-miR-3572-3p, mmu-miR-362-3p, mmu-miR-362-5p, mmu-miR-374c-5p, mmu-miR-376c-3p, mmu-miR-377-3p, mmu-miR-384-5p, mmu-miR-3961,
mmu-miR-3969, mmu-miR-421-3p, mmu-miR-425-5p, mmu-miR-431-5p, mmu-miR-448-3p, mmu-miR-450b-3p, mmu-miR-451a, mmu-miR-465a-5p, mmu-miR-465b-5p, mmu-miR-465c-5p, mmu-miR-466a-3p, mmu-miR-466a-5p, mmu-miR-466b-3p, mmu-miR-466b-5p, mmu-miR-466c-3p, mmu-miR-466c-5p, mmu-miR-466d-3p, mmu-miR-466d-5p, mmu-miR-466e-3p, mmu-miR-466e-5p, mmu-miR-466f-3p, mmu-miR-466h-5p, mmu-miR-466i-3p, mmu-miR-466i-5p, mmu-miR-466j,
mmu-miR-466k, mmu-miR-466l-3p, mmu-miR-466l-5p, mmu-miR-466m-3p, mmu-miR-466m-5p, mmu-miR-466n-3p, mmu-miR-466n-5p, mmu-miR-466o-3p, mmu-miR-466o-5p, mmu-miR-466p-3p, mmu-miR-466p-5p, mmu-miR-466q, mmu-miR-467f, mmu-miR-467g, mmu-miR-493-3p, mmu-miR-495-3p, mmu-miR-503-5p, mmu-miR-509-5p, mmu-miR-5098, mmu-miR-5101, mmu-miR-511-3p, mmu-miR-511-5p, mmu-miR-5112, mmu-miR-5114, mmu-miR-5125,
mmu-miR-5127, mmu-miR-5130, mmu-miR-5133, mmu-miR-5135, mmu-miR-539-5p, mmu-miR-541-5p, mmu-miR-546, mmu-miR-574-5p, mmu-miR-592-5p, mmu-miR-664-3p, mmu-miR-665-3p, mmu-miR-669c-3p, mmu-miR-669d-5p, mmu-miR-669e-5p, mmu-miR-669f-3p, mmu-miR-669h-3p, mmu-miR-669i, mmu-miR-669j, mmu-miR-669k-3p, mmu-miR-669m-3p, mmu-miR-669m-5p, mmu-miR-669n, mmu-miR-672-3p, mmu-miR-676-3p, mmu-miR-677-5p,
mmu-miR-684, mmu-miR-686, mmu-miR-690, mmu-miR-692, mmu-miR-7033-5p, mmu-miR-706, mmu-miR-708-5p, mmu-miR-710, mmu-miR-712-5p, mmu-miR-717, mmu-miR-741-3p, mmu-miR-743a-3p, mmu-miR-743b-3p, mmu-miR-758-3p, mmu-miR-760-5p, mmu-miR-7b-5p, mmu-miR-802-5p, mmu-miR-804, mmu-miR-876-3p, mmu-miR-878-5p, mmu-miR-881-3p, mmu-miR-882, mmu-miR-883a-3p, mmu-miR-883a-5p, mmu-miR-883b-3p,
mmu-miR-9-5p, mmu-miR-96-5p, mmu-miR-99a-5p, mmu-miR-99b-5p

microRNA set: Neuroactive ligand-receptor interaction
